Organism: Homo sapiens
Source: ChEA3, GTEx co-expression library
Content: the 300 genes whose expression follows the factor's most closely across GTEx samples

Co-expressed genes (300):
GMEB2, ADCY10P1, TEKTIP1, USP49, SUPT20H, PAPOLG, APTR, TRMT9B, C2CD3, LRRC37A3, ZNF671, CPAP, MC1R, MORN1, FRMPD3, ZC3H18, LETM2, ZNF551, ZNF776, IFT140, RSBN1L, ACBD6, ZKSCAN5, PRTG, CDADC1,
IQCC, ZNF814, KCNC3, CCDC154, PHTF1, INTS6-AS1, QRICH2, GLCCI1, MHENCR, HOOK3, DNAAF4, HINFP, TDRD9, CAPN10-DT, DNAAF11, AVIL, ZNF486, SLC26A8, POLR1HASP, ZNF346, PLA2G6, FBF1, C16orf86, PBX4, ACD,
ZNF200, FAM53C, SALL4, ADNP-AS1, KIF27, CRAMP1, LY6G5C, PARP6, ZNF709, HIRA, C16orf46, ZNF653, SLC4A5, TSSK3, ZGLP1, RFX1, NFYA, SLX4, PRKCZ-AS1, KNSTRN, KAT8, GGT2P, CEP43, BRICD5, CDKL2,
TDRKH, NR6A1, CRYGN, GGT3P, PAX8, CMTM1, SBF1, CCDC180, GPBP1, BBIP1, SUGP2, TG, TDRD6, PLD6, ZNF493, ZNF319, CABIN1, RNF216P1, CCNJL, ZNF879, CEP162, ZNF182, EDC3, CATSPER2, MIR3907,
ZNF746, ZNF354A, EPOR, CATIP, DNAJC3-DT, TMEM260, ZNF487, NOXRED1, NFRKB, FAM193A, MTERF4, GOLGA8A, ZNF821, FUZ, ATXN7L2, KDM4B, ZNF222, TMEM234, C2orf42, LINC01508, ZNF20, BRD8, SLC26A7, ZNF614, IYD,
ZNF862, BBOF1, PISD, ARHGEF11, NKX2-1, PROSER2-AS1, MAPKBP1, CFAP92, LINC01519, HDGFL2, ZSCAN9, APH1B, KPNA5, ABHD16A, MAK, LIN7A, RBM23, SLC26A4, CCDC126, PAN2, SMG7, ZKSCAN7, SLF1, CNOT3, NKX2-1-AS1,
ZNF606, PSPN, UBXN2B, CCDC57, LHX4, KATNAL2, PPP6R2, C3orf62, TDRP, EGLN2, ZNF473, WDR24, RMST, COL23A1, MEPCE, PCP2, AKT2, UBXN11, POLB, TRIM17, EPB41L5, LRRC37B, MTG2, SGF29, TOPORS,
WDR97, OPRM1, RAD51-AS1, MTNAP1, ANKS6, CEP295, KIAA0586, UIMC1, TMEM81, INPP5J, OR1F2P, NDUFA6-DT, ABCA17P, SBNO1, CDR2, PIAS4, PHF20L1, ZBED2, LRCH4, DHX34, FBXL20, EFCAB8, SETX, ATRIP, SPINDOC,
BEND7, CABLES2, TOR2A, ZIK1, ZNF646, SYT14, CEP19, BANP, APBB3, TSHR, IFT56, PHC1, VPS8, ZNF599, CIC, DDX56, RPP38, ZNF569, SIRPD, NCOA5, DICER1-AS1, ZSWIM8-AS1, DBF4B, ZNF385C, TSC2,
KIN, ZNF596, USP32, ZFTRAF1, PIAS2, USP42, ZNF546, BRAF, SPRY3, LINC02018, ZNF549, SAMD15, POMT2, CATSPER1, IFT88, CCDC117, PRANCR, C19orf44, AKAP8L, POLG2, ZNF839, UBR5-DT, ZNF793, IQCN, TLCD3B,
ZNF804B, ZNF585B, TEX22, CCDC13, RBM4B, RNF157-AS1, C2orf92, MLLT1, RETREG2, NDUFV2-AS1, ATXN7L1, WSCD2, LRP8, SLC5A8, PRPF40B, STK36, WDR48, DUSP18, NR2C2, HHEX, THAP9, PPIL6, S100PBP, PWRN1, CNTN6,
EYA3, TMUB2, ZNF132, TAF5, SOFU1, KIAA0825, TBC1D10B, TUT4, CFAP298, NEK4, ZNF135, PAXIP1, MIR9-3HG, ZNF429, INTS8, SLC22A16, FOXE1, RSPH9, SPMIP8, LINC01571, SAP25, ARMC12, TBPL1, ZNF177, NT5DC4

Transcription factor: PKNOX1 (PBX/knotted 1 homeobox 1)
